Organism: Homo sapiens
Source: GenCC gene-disease validity submissions

Genes (1):
- PAPSS2 (3'-phosphoadenosine 5'-phosphosulfate synthase 2): supportive (autosomal recessive, Orphanet) PMID:22791835

Disease: autosomal recessive brachyolmia
Identifier: MONDO:0018662
